Organism: Homo sapiens
Source: Gene Ontology annotations
Aspect: biological process
Evidence codes: IBA biological aspect of ancestor; IEA electronic annotation; ISS sequence or structural similarity; TAS traceable author statement

Genes annotated directly (7):
- AGRP (agouti related neuropeptide): involved in, IBA; IEA
- BRS3 (bombesin receptor subtype 3): involved in, TAS PMID:9367152
- CARTPT (CART prepropeptide): involved in, IEA; ISS
- GHRL (ghrelin and obestatin prepropeptide): involved in, ISS
- GHSR (growth hormone secretagogue receptor): involved in, ISS; IEA
- LEP (leptin): involved in, ISS; IEA
- NPY (neuropeptide Y): involved in, ISS; IEA

GO term: adult feeding behavior
Feeding behavior in a fully developed and mature organism.
Identifier: GO:0008343
Synonyms: adult feeding behaviour
Parent terms: is a feeding behavior; is a adult behavior
